PD091293
Homo sapiens, Probes & Drugs

Targets (4):
- OPRD1 (opioid receptor delta 1): cellular pActivity 5.25
- OPRK1 (opioid receptor kappa 1): cellular pActivity 5.76
- OPRL1 (opioid related nociceptin receptor 1): cellular pActivity 7.73
- OPRM1 (opioid receptor mu 1): cellular pActivity 6.32
